EAF1
Homo sapiens, miEAA, miRTarBase mature

microRNAs (17):
- hsa-miR-6512-5p
- hsa-miR-3941
- hsa-miR-3620-3p
- hsa-miR-320a-3p
- hsa-miR-362-3p
- hsa-miR-6893-3p
- hsa-miR-603
- hsa-miR-215-5p
- hsa-miR-192-5p
- hsa-miR-370-3p
- hsa-miR-8485
- hsa-miR-93-3p
- hsa-let-7b-5p
- hsa-miR-329-3p
- hsa-miR-485-3p
- hsa-miR-539-3p
- hsa-miR-423-3p
